GO0035767 endothelial cell chemotaxis
Homo sapiens, miEAA, miRWalk GO mature

microRNAs (51):
- hsa-miR-361-5p
- hsa-miR-302d-3p
- hsa-miR-140-5p
- hsa-miR-34a-5p
- hsa-miR-134-5p
- hsa-miR-205-5p
- hsa-let-7a-5p
- hsa-miR-335-5p
- hsa-miR-20b-5p
- hsa-miR-200b-3p
- hsa-miR-15a-5p
- hsa-miR-150-5p
- hsa-miR-124-3p
- hsa-miR-9-5p
- hsa-miR-186-5p
- hsa-miR-383-5p
- hsa-miR-34b-5p
- hsa-miR-147a
- hsa-miR-181a-5p
- hsa-miR-378a-3p
- hsa-miR-16-5p
- hsa-miR-373-3p
- hsa-miR-107
- hsa-miR-424-5p
- hsa-miR-29c-3p
- hsa-miR-15b-5p
- hsa-miR-133a-3p
- hsa-miR-372-3p
- hsa-miR-101-3p
- hsa-miR-504-5p
- hsa-let-7d-5p
- hsa-miR-34b-3p
- hsa-miR-20a-5p
- hsa-miR-21-5p
- hsa-miR-26b-5p
- hsa-miR-196a-5p
- hsa-miR-106b-5p
- hsa-miR-1-3p
- hsa-miR-195-5p
- hsa-miR-200c-3p
- hsa-miR-330-3p
- hsa-miR-29b-3p
- hsa-miR-520g-3p
- hsa-miR-125a-5p
- hsa-miR-503-5p
- hsa-miR-520h
- hsa-miR-17-5p
- hsa-miR-145-5p
- hsa-miR-106a-5p
- hsa-miR-93-5p
- hsa-miR-126-3p
